Relations of Homo sapiens ATXN2 in curated interaction databases, through Pathway Commons

ATXN2 interacts with ABCE1 (BioGRID) [PMID 35271311]; ACTA1 (IntAct) [PMID 26184334]; ACTB (BioGRID) [PMID 35831314]; ACTN1 (IntAct/BioGRID/HPRD) [PMID 16713569]; ACTN2 (IntAct/BioGRID/HPRD) [PMID 16713569]; ACTN4 (BioGRID) [PMID 35831314]; ADA (BioGRID) [PMID 26344197]; AGO2 (BioGRID) [PMID 29395067, 35831314]; AGO3 (BioGRID) [PMID 29395067]; AKAP1 (BioGRID) [PMID 32877691, 33961781, 34079125]; ALG13 (BioGRID) [PMID 29395067]; ANKHD1 (BioGRID) [PMID 29395067]; ANKRD17 (BioGRID) [PMID 29395067]; APOBEC3D (IntAct/BioGRID) [PMID 28514442, 33961781]; ASB3 (IntAct/BioGRID) [PMID 28514442]; ASCC3 (HPRD) [PMID 17000644]; ATXN1 (IntAct/BioGRID/HPRD) [PMID 16713569, 32814053]; ATXN2L (IntAct/BioGRID/HPRD) [PMID 17000644, 23209657, 24981860, 26184334]; BAG6 (IntAct/BioGRID/HPRD) [PMID 16713569, 32814053]; BCAT1 (IntAct/BioGRID) [PMID 26186194, 28514442]; BIN1 (IntAct/HPRD) [PMID 16115810, 32814053]; BMI1 (IntAct/BioGRID) [PMID 24457600, 34316702]; BRK1 (IntAct) [PMID 32814053]; CALR (BioGRID) [PMID 35831314]; CAND1 (IntAct/BioGRID) [PMID 21145461].
ATXN2 interacts with CAPRIN1 (BioGRID) [PMID 29395067, 35271311]; CAPZB (BioGRID) [PMID 35271311]; CARD8 (IntAct/BioGRID) [PMID 26186194, 28514442, 33961781]; CASC3 (BioGRID) [PMID 29395067]; CCNDBP1 (IntAct/BioGRID) [PMID 26186194, 28514442, 33961781]; CCNF (BioGRID) [PMID 30254149, 36114006]; CCT5 (BioGRID) [PMID 22939629]; CD247 (IntAct) [PMID 32814053]; CDIN1 (BioGRID) [PMID 33961781]; CELA2B (IntAct/BioGRID) [PMID 26186194, 28514442, 33961781]; CELF1 (BioGRID) [PMID 29395067]; CELF5 (IntAct/BioGRID) [PMID 28514442, 33961781]; CENPH (BioGRID) [PMID 29395067]; CEP135 (IntAct) [PMID 35709258]; CFTR (IntAct) [PMID 36012204]; CHGB (IntAct/BioGRID/HPRD) [PMID 16169070]; CLASRP (IntAct/BioGRID) [PMID 28514442]; CLK3 (HPRD) [PMID 17000644]; CNOT9 (BioGRID) [PMID 29395067]; CNPY3 (BioGRID) [PMID 36966971]; CPEB1 (IntAct/BioGRID) [PMID 35140242]; CPEB4 (BioGRID) [PMID 29395067]; CRYBG2 (BioGRID) [PMID 33961781]; CSDE1 (BioGRID) [PMID 29395067]; CSNK2A1 (BioGRID) [PMID 35271311].
ATXN2 interacts with CUL3 (IntAct/BioGRID) [PMID 21145461]; DAZ2 (BioGRID) [PMID 33961781]; DAZL (BioGRID) [PMID 29395067]; DCAF7 (BioGRID) [PMID 33961781]; DCP1A (BioGRID) [PMID 24981860]; DCP1B (IntAct/BioGRID) [PMID 24981860, 26184334]; DDB2 (HPRD) [PMID 17000644]; DDX1 (BioGRID) [PMID 29395067]; DDX17 (BioGRID) [PMID 26344197]; DDX3X (BioGRID) [PMID 29395067]; DDX5 (IntAct/BioGRID) [PMID 26184334, 26344197]; DDX6 (IntAct/BioGRID) [PMID 17392519, 24778252, 24981860, 26184334, 26186194, 28514442 and 3 more]; DEPTOR (BioGRID) [PMID 35216969]; DHX15 (BioGRID) [PMID 26344197]; DHX9 (BioGRID) [PMID 35831314]; DICER1 (IntAct) [PMID 21858095]; DRG1 (BioGRID) [PMID 35271311]; DZIP3 (BioGRID) [PMID 29395067]; EDC3 (IntAct/BioGRID) [PMID 24981860, 26184334]; EDC4 (IntAct/BioGRID) [PMID 24981860, 26184334]; EGFR (BioGRID) [PMID 18602463]; EGLN3 (BioGRID) [PMID 26972000]; EIF2S3 (BioGRID) [PMID 35271311]; EIF3B (BioGRID) [PMID 35271311]; EIF3G (BioGRID) [PMID 35271311].
ATXN2 interacts with EIF4A1 (BioGRID) [PMID 29395067, 35271311]; EIF4A2 (BioGRID) [PMID 29395067]; EIF4ENIF1 (IntAct/BioGRID) [PMID 26184334, 29395067]; EIF4G1 (BioGRID) [PMID 35831314]; ELAVL2 (IntAct/BioGRID) [PMID 28514442, 33961781]; EMILIN1 (BioGRID) [PMID 33961781]; EPB41L5 (BioGRID) [PMID 33961781]; EPRS1 (BioGRID) [PMID 35831314]; ESR1 (IntAct/BioGRID) [PMID 31527615]; ESR2 (BioGRID) [PMID 29509190]; ESRP1 (IntAct/BioGRID) [PMID 28514442, 33961781]; F12 (BioGRID) [PMID 33961781]; FAM120A (BioGRID) [PMID 29395067]; FAM120C (BioGRID) [PMID 29395067]; FAM98A (IntAct/BioGRID/HPRD) [PMID 17000644, 28514442, 29395067, 29992460, 33961781]; FBXW8 (BioGRID) [PMID 25790475]; FGL1 (IntAct/BioGRID) [PMID 26186194, 28514442]; FHL3 (BioGRID) [PMID 33961781]; FMR1 (IntAct/BioGRID) [PMID 26949739, 29395067]; FUBP3 (BioGRID) [PMID 29395067]; FXR1 (BioGRID) [PMID 29395067]; FXR2 (IntAct/BioGRID) [PMID 26184334, 29395067]; FZR1 (BioGRID) [PMID 33306668]; G3BP1 (IntAct/BioGRID) [PMID 23209657, 26184334, 26777405, 29395067]; G3BP2 (IntAct/BioGRID) [PMID 26184334, 29395067].
ATXN2 interacts with GAPDH (BioGRID) [PMID 35831314]; GFI1B (IntAct/BioGRID/HPRD) [PMID 16713569]; GLDC (BioGRID) [PMID 34244482]; GMDS (BioGRID) [PMID 35831314]; GMPR (BioGRID) [PMID 35831314]; GOLGA6L5P (BioGRID) [PMID 16713569]; GPKOW (BioGRID) [PMID 22939629]; GSPT1 (BioGRID) [PMID 35271311]; GSPT2 (BioGRID) [PMID 33961781]; GUSBP5 (BioGRID) [PMID 33961781]; HELZ (BioGRID) [PMID 29395067]; HIF1AN (IntAct) [PMID 29426014]; HMGB2 (BioGRID) [PMID 35271311]; HNF4A (BIND) [PMID 14988562]; HNRNPA1 (BioGRID) [PMID 35831314]; HNRNPA2B1 (BioGRID) [PMID 35831314]; HNRNPAB (BioGRID) [PMID 35831314]; HNRNPD (BioGRID) [PMID 35831314]; HNRNPH1 (IntAct) [PMID 26184334]; HNRNPH2 (IntAct) [PMID 26184334]; HNRNPL (BioGRID) [PMID 28611215, 35831314]; HNRNPR (BioGRID) [PMID 35831314]; HNRNPU (BioGRID) [PMID 35831314]; HNRNPUL2 (BioGRID) [PMID 33961781]; HSF1 (BioGRID) [PMID 35831314].
ATXN2 interacts with HSPA1A (BioGRID) [PMID 35831314]; HSPA1B (BioGRID) [PMID 35831314]; HSPA7 (BioGRID) [PMID 35831314]; HSPA8 (IntAct/BioGRID) [PMID 29568061, 35831314]; HTT (IntAct) [PMID 16115810]; IDH3B (IntAct/BioGRID/HPRD) [PMID 16713569]; IGF2BP1 (BioGRID) [PMID 29395067]; IGF2BP2 (BioGRID) [PMID 29395067]; ILF2 (BioGRID) [PMID 35831314]; ILF3 (BioGRID) [PMID 35831314]; ISG15 (BioGRID) [PMID 16009940]; JUN (IntAct) [PMID 25609649]; KBTBD4 (BioGRID) [PMID 33417871]; KDF1 (BioGRID) [PMID 32239614]; KHDRBS1 (BioGRID) [PMID 26344197]; KHDRBS2 (BioGRID) [PMID 26344197]; KHDRBS3 (BioGRID) [PMID 26344197]; KIFBP (IntAct/BioGRID/HPRD) [PMID 16713569]; KLHL33 (BioGRID) [PMID 33961781]; LARP1 (BioGRID) [PMID 35831314]; LARP4 (BioGRID) [PMID 29395067, 35831314]; LARP4B (BioGRID) [PMID 29395067, 33961781]; LBX1 (HPRD) [PMID 17000644]; LCP1 (IntAct/HPRD) [PMID 16115810]; LCTL (IntAct) [PMID 26184334].
ATXN2 interacts with LOXL4 (BioGRID) [PMID 33961781]; LPXN (IntAct/BioGRID) [PMID 28514442, 33961781]; LRPAP1 (HPRD) [PMID 17000644]; LRRK2 (IntAct) [PMID 31046837]; LSM12 (IntAct/BioGRID) [PMID 24981860, 26184334, 26344197, 29395067, 33961781]; LSM14A (IntAct/BioGRID) [PMID 24981860, 26184334, 29395067]; LSM14B (IntAct) [PMID 26184334]; LSM2 (IntAct) [PMID 26184334]; MAP1B (IntAct) [PMID 26184334]; MAPT (IntAct/BioGRID) [PMID 26269332]; MARF1 (BioGRID) [PMID 29395067]; MCAT (HPRD) [PMID 17000644]; MCRIP1 (IntAct) [PMID 26184334]; MCRIP2 (IntAct/BioGRID) [PMID 26184334, 33961781]; MDC1 (BioGRID) [PMID 22990118]; MEIS1 (HPRD) [PMID 17000644]; METAP2 (BioGRID) [PMID 35271311]; MEX3B (BioGRID) [PMID 29395067]; MIR128-1 (BioGRID) [PMID 28431233]; MIR34B (BioGRID) [PMID 28431233]; MKRN1 (BioGRID) [PMID 31640799]; MKRN2 (BioGRID) [PMID 29395067, 32460013]; MKRN3 (BioGRID) [PMID 32460013]; MNDA (IntAct/BioGRID) [PMID 25665578]; MOV10 (BioGRID) [PMID 22658674, 29395067].
ATXN2 interacts with MSI1 (BioGRID) [PMID 33961781]; MVK (BioGRID) [PMID 35831314]; MYC (BioGRID) [PMID 35013218]; MYCN (BioGRID) [PMID 35013218]; MYH4 (IntAct) [PMID 26184334]; NAA35 (BioGRID) [PMID 35831314]; NBEAL2 (IntAct) [PMID 29187380]; NCBP1 (BioGRID) [PMID 35831314]; NCL (BioGRID) [PMID 35831314]; NCOA4 (IntAct/BioGRID/HPRD) [PMID 16713569, 32814053]; NCOR2 (HPRD) [PMID 17000644]; NIPSNAP1 (BioGRID) [PMID 24981860]; NLRP7 (BioGRID) [PMID 33838681]; NME2P1 (IntAct/BioGRID) [PMID 28514442, 33961781]; NSRP1 (BioGRID) [PMID 35831314]; NTRK1 (BioGRID) [PMID 25921289]; NUFIP2 (IntAct/BioGRID/HPRD) [PMID 17000644, 24981860, 26184334, 28514442, 29395067, 33961781]; NUP35 (BioGRID) [PMID 32344865]; NUP42 (BioGRID) [PMID 33961781]; NXF1 (BioGRID) [PMID 22658674]; NXF2 (IntAct/BioGRID) [PMID 28514442, 33961781]; NXF2B (IntAct/BioGRID) [PMID 28514442, 33961781]; OAZ3 (BioGRID) [PMID 33961781]; OGDH (HPRD) [PMID 17000644]; OTUD4 (BioGRID) [PMID 29395067].
ATXN2 interacts with P4HA2 (IntAct/BioGRID) [PMID 28514442]; PABPC1 (IntAct/BioGRID/HPRD) [PMID 15663938, 17392519, 20181956, 24981860, 26184334, 26344197 and 3 more]; PABPC3 (IntAct) [PMID 26184334]; PABPC4 (IntAct/BioGRID) [PMID 24981860, 26184334, 26344197, 29395067, 35271311, 35831314]; PABPC5 (BioGRID) [PMID 33961781]; PABPN1 (BioGRID) [PMID 35831314]; PAIP2 (BioGRID) [PMID 29395067]; PATL1 (IntAct) [PMID 26184334]; PBXIP1 (HPRD) [PMID 17000644]; PEG10 (BioGRID) [PMID 34467244]; PHB1 (BioGRID) [PMID 27025967]; PLEKHA4 (BioGRID) [PMID 31091453]; PLS3 (IntAct/HPRD) [PMID 16115810]; PML (HPRD) [PMID 17000644]; POLR1H (IntAct/BioGRID/HPRD) [PMID 16713569]; PRKAG3 (BioGRID) [PMID 33961781]; PRKN (BioGRID) [PMID 17097639, 35987950]; PRMT1 (BioGRID) [PMID 34728620]; PRPS1 (BioGRID) [PMID 35831314]; PRRC2A (BioGRID) [PMID 29395067]; PRRC2B (BioGRID) [PMID 29395067]; PSMA6 (BioGRID) [PMID 35831314]; PSPC1 (BioGRID) [PMID 35271311]; PTPN18 (IntAct/BioGRID) [PMID 27880917]; PTPN23 (BioGRID) [PMID 35831314].
ATXN2 interacts with PTPRA (IntAct/BioGRID) [PMID 27880917]; PUM1 (BioGRID) [PMID 29395067]; PURG (BioGRID) [PMID 33961781]; R3HDM1 (BioGRID) [PMID 29395067]; R3HDM2 (BioGRID) [PMID 29395067]; RACK1 (BioGRID) [PMID 35271311]; RAF1 (BioGRID) [PMID 36244648]; RBFOX1 (IntAct/BioGRID/HPRD) [PMID 11471052, 16713569, 32814053]; RBFOX2 (IntAct/BioGRID) [PMID 26186194, 28514442, 33961781]; RBM33 (HPRD) [PMID 17000644]; RBM39 (BioGRID) [PMID 28302793]; RBM42 (BioGRID) [PMID 35271311]; RBM47 (BioGRID) [PMID 29395067, 33961781]; RBM8A (BioGRID) [PMID 35271311]; RBMS1 (BioGRID) [PMID 29395067]; RBMS2 (BioGRID) [PMID 33961781]; RBPMS (BioGRID) [PMID 33961781]; RC3H1 (BioGRID) [PMID 29395067, 30209976]; RC3H2 (BioGRID) [PMID 29395067, 30209976]; RCCD1 (BioGRID) [PMID 24981860]; RLF (HPRD) [PMID 17000644]; RNF4 (BioGRID) [PMID 29180619]; RNF43 (BioGRID) [PMID 34702444]; RPL10 (IntAct/BioGRID) [PMID 26496610]; RPL11 (BioGRID) [PMID 35271311].
ATXN2 interacts with RPL13A (IntAct) [PMID 26184334]; RPL14 (IntAct) [PMID 26184334]; RPL19 (BioGRID) [PMID 35271311]; RPL24 (IntAct) [PMID 26184334]; RPL29 (IntAct) [PMID 26184334]; RPL4 (BioGRID) [PMID 35271311]; RPL5 (BioGRID) [PMID 35271311]; RPL7 (IntAct) [PMID 26184334]; RPS13 (IntAct) [PMID 26184334]; RPS16 (BioGRID) [PMID 35271311]; RPS20 (BioGRID) [PMID 34079125]; RPS3 (IntAct) [PMID 26184334]; RPS4X (IntAct) [PMID 26184334]; RPS8 (IntAct) [PMID 26184334]; RTCB (BioGRID) [PMID 29395067, 35271311]; RTRAF (BioGRID) [PMID 29395067]; SEC16A (IntAct/BioGRID) [PMID 26496610]; SEM1 (BioGRID) [PMID 24515614]; SERBP1 (BioGRID) [PMID 34079125]; SFPQ (IntAct) [PMID 26184334]; SH3GL2 (IntAct/BioGRID/HPRD) [PMID 16115810, 16713569, 18602463]; SH3GL3 (IntAct/BioGRID/HPRD) [PMID 16115810, 16713569, 18602463]; SH3KBP1 (BioGRID) [PMID 19531213]; SHARPIN (BioGRID) [PMID 33961781]; SKAP1 (BioGRID) [PMID 26186194].
ATXN2 interacts with SLC25A48 (BioGRID) [PMID 33961781]; SMAP2 (BioGRID) [PMID 29395067]; SMG6 (BioGRID) [PMID 29395067]; SMG7 (BioGRID) [PMID 29395067]; SNRNP70 (BioGRID) [PMID 29802200]; SNRPD3 (IntAct) [PMID 26184334]; SRA1 (BioGRID) [PMID 35831314]; SRC (IntAct/BioGRID) [PMID 31980649]; SRP68 (BioGRID) [PMID 35271311]; SRP72 (BioGRID) [PMID 35271311]; SRP9 (BioGRID) [PMID 35271311]; SRRM2 (IntAct) [PMID 26184334]; ST13 (BioGRID) [PMID 29395067]; STAU1 (BioGRID) [PMID 36232890]; STAU2 (BioGRID) [PMID 29395067]; STIP1 (BioGRID) [PMID 29395067]; STOML2 (IntAct) [PMID 32814053]; SULT1C4 (BioGRID) [PMID 33961781]; SUMO2 (HPRD) [PMID 17000644]; SUMO3 (IntAct) [PMID 17000644, 32814053]; SWSAP1 (IntAct) [PMID 31665741]; SYNCRIP (BioGRID) [PMID 29395067, 35831314]; TARDBP (IntAct/DIP/BioGRID) [PMID 20740007, 26344197]; TDRD3 (BioGRID) [PMID 29395067]; TDRD7 (IntAct/BioGRID/HPRD) [PMID 16713569].
ATXN2 interacts with TNIP2 (BioGRID) [PMID 27609421]; TNRC6B (BioGRID) [PMID 29395067]; TOMM40 (HPRD) [PMID 17000644]; TOP3B (BioGRID) [PMID 29395067, 34709727]; TPT1 (BioGRID) [PMID 35271311]; TRA2A (BioGRID) [PMID 29395067]; TRA2B (BioGRID) [PMID 29395067]; TRIM50 (BioGRID) [PMID 28431233]; TRIM56 (BioGRID) [PMID 29395067]; TRIM67 (BioGRID) [PMID 36215168]; TRNAU1AP (BioGRID) [PMID 33961781]; TSG101 (BioGRID) [PMID 19542561]; TSR1 (HPRD) [PMID 17000644]; UBAP2L (BioGRID) [PMID 29395067]; UNK (BioGRID) [PMID 29395067]; UPF1 (BioGRID) [PMID 29395067, 35271311]; VHL (IntAct/BioGRID) [PMID 17353931, 32814053]; VIRMA (BioGRID) [PMID 29507755]; VRK3 (BioGRID) [PMID 28927264]; WDR90 (BioGRID) [PMID 33961781]; WRAP53 (BioGRID) [PMID 33961781]; WWOX (BioGRID) [PMID 24550385]; WWP2 (BioGRID) [PMID 31048545]; XRN1 (BioGRID) [PMID 29395067]; YBX1 (IntAct/BioGRID) [PMID 26184334, 35831314].
ATXN2 interacts with YEATS4 (IntAct/BioGRID) [PMID 26496610]; YTHDF1 (BioGRID) [PMID 29395067]; YTHDF2 (BioGRID) [PMID 29395067]; YTHDF3 (BioGRID) [PMID 29395067]; ZBTB10 (BioGRID) [PMID 30629181]; ZC3H7A (BioGRID) [PMID 29395067]; ZC3HAV1 (BioGRID) [PMID 29395067]; ZDHHC5 (IntAct) [PMID 31402609]; ZFP36 (BioGRID) [PMID 29395067]; ZFP36L1 (IntAct) [PMID 36931259]; ZRANB1 (BioGRID) [PMID 35944360].